Gene set: PMC8514550-41598 2021 99838 MOESM2 ESM.xlsx-Table S9-Supplementary Table S9 DEGs Up- And Down-Regulated From Each Study
Species: Homo sapiens
Database: Enrichr library Rummagene signatures
Study: PMC8514550
Set type: gene sets mined from supplementary tables of open-access papers
Resource: https://rummagene.com/

Labelled up (12):
- ADAP2 (ArfGAP with dual PH domains 2)
- ASGR1 (asialoglycoprotein receptor 1)
- CD14 (CD14 molecule)
- CSF1R (colony stimulating factor 1 receptor)
- CTSH (cathepsin H)
- FSCN1 (fascin actin-bundling protein 1)
- HCK (HCK proto-oncogene, Src family tyrosine kinase)
- MCEMP1 (mast cell expressed membrane protein 1)
- PPM1F (protein phosphatase, Mg2+/Mn2+ dependent 1F)
- RPS6KA1 (ribosomal protein S6 kinase A1)
- TLR1 (toll like receptor 1)
- VCAN (versican)
